Organism: Mus musculus
Source: miEAA, miRBase Family precursor

microRNAs (2):
mmu-mir-146a, mmu-mir-146b

microRNA set: mir-146
